phosphorylation
Candida albicans SC5314, Gene Ontology annotations

The process of introducing a phosphate group into a molecule, usually with the formation of a phosphoric ester, a phosphoric anhydride or a phosphoric amide.

Identifier: GO:0016310
Parent terms: is a phosphate-containing compound metabolic process
Child terms with annotated genes: protein phosphorylation (98)
Aspect: biological process
Evidence codes: IEA electronic annotation

Genes annotated directly: acts upstream of or within, IEA (4):
PDK2, SLN1, NIK1, CHK1

Further genes annotated to more specific terms (97):
AKL1 ATG1 BCK1 BUB1 BUD32 CAALFM_C103470CA CAALFM_C104780CA CAALFM_C105370CA CAALFM_C106360WA CAALFM_C107640CA CAALFM_C203760CA CAALFM_C207530CA CAALFM_C300790WA CAALFM_C302260CA CAALFM_C503150WA CAALFM_C602160WA CAALFM_C602190CA CAALFM_C702220CA CAALFM_CR06040WA CAALFM_CR07700WA CAK1 CBK1 CDC15 CDC28 CDC5
CEK1 CEK2 CKA1 CKA2 CKB1 CKB2 CLA4 CMK1 CRK1 CSK1 CWR1 DBF2 DUN1 ENV7 FPK1 FRK1 FUN31 GCN2 GIN4 HOG1 HRK1 HSL1 HST7 IME2 IPL1
IRE1 KIC1 KIN2 KIN28 KIN3 KNS1 KSP1 MKC1 MKK2 MPS1 NPR1 PAN3 PBS2 PHO85 PKC1 PKH2 PKH3 POM1 PRK1 PRR2 PTK2 RAD53 RCK2 RIM11 RIM111
RIM15 RIO2 RTK1 SAK1 SCH9 SHA3 SIT4 SKY1 SKY2 SNF1 SSK2 SSN3 STE11 SWE1 TPK1 TPK2 VPS15 VPS34 YAK1 YCK2 YCK22 YPK1
